allergic bronchopulmonary aspergillosis
Xenopus laevis, Alliance of Genome Resources disease annotations

An aspergillosis that involves an allergic reaction due to the spores of Aspergillus moulds (A. fumigatus), which colonizes the mucus in the airways causing inflammation. The disease has symptom cough, has symptom wheezing and has symptom fever.

Identifier: DOID:13166
Synonyms: allergic bronchopulmonary aspergilloses; pulmonary aspergillus disease
Parent terms: is a invasive aspergillosis; is a respiratory allergy
Evidence codes: IEA electronic annotation

Associated genes (6):
- cftr.L (cystic fibrosis transmembrane conductance regulator L homeolog): implicated via orthology, IEA based on CFTR (Hsa)
- cftr.S (cystic fibrosis transmembrane conductance regulator S homeolog): implicated via orthology, IEA based on CFTR (Hsa)
- mbl2.L (mannose binding lectin 2 L homeolog): implicated via orthology, IEA based on MBL2 (Hsa)
- tlr9.L (toll like receptor 9 L homeolog): implicated via orthology, IEA based on TLR9 (Hsa)
- tnfrsf1a.L (TNF receptor superfamily member 1A L homeolog): implicated via orthology, IEA based on TNFRSF1A (Hsa)
- tnfrsf1a.S (TNF receptor superfamily member 1A S homeolog): implicated via orthology, IEA based on TNFRSF1A (Hsa)
